Organism: Homo sapiens
Source: TransmiR v3, ChIP-seq

Level 1: binding at a predicted promoter (12):
hsa-mir-10396b, hsa-mir-10401, hsa-mir-12136, hsa-mir-3124, hsa-mir-3648-1, hsa-mir-4485, hsa-mir-4503, hsa-mir-6724-1, hsa-mir-6724-2, hsa-mir-6724-3, hsa-mir-6724-4, hsa-mir-7-3

Transcription factor: ZNF512B (zinc finger protein 512B)
